Organism: Mus musculus
Source: Alliance of Genome Resources curated wild-type expression (part 1 of 2)
Aspect: anatomical structure

Genes expressed here (660):
- 2510002D24Rik: (TS28, knock-in reporter) PMID:29571919
- 4933409K07Rik: (TS28, RNA in situ) PMID:16901643
- Aass: (TS28, RNA in situ) PMID:11163791
- Abcf1: (TS28, knock-in reporter) PMID:28542262
- Abi1: (TS28, RNA in situ) PMID:10995551
- Abi2: (TS28, RNA in situ) PMID:10995551
- Ablim2: (TS28, RNA in situ) PMID:17194709
- Acly: (TS28, knock-in reporter) PMID:14662765
- Acp2: (TS28, RNA in situ) PMID:1506664; (TS28, immunohistochemistry) PMID:23780826
- Acsl4: (TS28, immunohistochemistry) PMID:10675551
- Adamts4: (TS28, knock-in reporter)
- Adamts5: (TS28, knock-in reporter)
- Adcy1: (TS28, RNA in situ) PMID:16615126; (TS28, RNA in situ) PMID:15844169
- Adcy8: (TS28, RNA in situ) PMID:15844169
- Adcy9: (TS28, RNA in situ) PMID:16615126
- Adgrb2: (TS28, knock-in reporter)
- Adipor2: (TS28, knock-in reporter)
- Adk: (TS27, immunohistochemistry) PMID:33863781; (TS28, immunohistochemistry) PMID:33863781
- Aff2: (TS28, RNA in situ) PMID:9467002
- Agtpbp1: (TS28, RNA in situ) PMID:16952463
- Akt2: (TS28, RNA in situ) PMID:9620559
- Aldoc: (TS28, immunohistochemistry) PMID:21592321; (TS28, immunohistochemistry) PMID:21935935; 2 more
- Ank3: (TS28, RT-PCR) PMID:30995482; (TS28, immunohistochemistry) PMID:29614249
- Ankrd6: (TS28, RNA in situ) PMID:12203740
- Anp32a: (TS28, immunohistochemistry) PMID:25866766
- Anxa7: (TS28, immunohistochemistry) PMID:15819996
- Ap3b2: (TS28, RNA in situ) PMID:7671305; (TS27, RNA in situ) PMID:7671305; 1 more
- Ap4m1: (TS26, RNA in situ) PMID:19559397; (TS28, RNA in situ) PMID:19559397
- Apc2: (TS28, RNA in situ) PMID:15018807
- Arf1: (TS28, immunohistochemistry) PMID:38227057
- Arf2: (TS28, immunohistochemistry) PMID:38227057
- Arf3: (TS28, immunohistochemistry) PMID:38227057
- Arf6: (TS28, RNA in situ) PMID:15836626; (TS27, RNA in situ) PMID:15836626
- Arhgap8: (TS28, immunohistochemistry) PMID:41862576
- Arhgef9: (TS28, RNA in situ) PMID:11168555
- Arnt: (TS27, RNA in situ) PMID:12502753
- Arnt2: (TS27, RNA in situ) PMID:12502753
- Ascl1 (achaete-scute family bHLH transcription factor 1): (TS28, RNA in situ) PMID:15618518
- Asic1: (TS28, RNA in situ) PMID:9037075
- Asic2: (TS28, RNA in situ) PMID:9037075
- Astn2: (TS28, RNA in situ) PMID:20573900
- Atp11a: (TS28, RNA in situ) PMID:11015572
- Atp2b2 (ATPase, Ca++ transporting, plasma membrane 2): (TS28, RNA in situ) PMID:10434059
- Atp6v1g1 (ATPase, H+ transporting, lysosomal V1 subunit G1): (TS28, immunohistochemistry) PMID:12133826; (TS28, RNA in situ) PMID:12133826
- Atp6v1g2: (TS28, RNA in situ) PMID:12133826; (TS28, immunohistochemistry) PMID:12133826
- Atp8a1: (TS28, knock-in reporter)
- Atxn1: (TS28, immunohistochemistry) PMID:20531390; (TS28, RNA in situ) PMID:8789437
- Atxn2: (TS28, immunohistochemistry) PMID:9668173
- Atxn3: (TS28, immunohistochemistry) PMID:15233999
- Atxn7 (ataxin 7): (TS28, immunohistochemistry) PMID:12039035
- Auts2: (TS28, RNA in situ) PMID:19948250; (TS28, immunohistochemistry) PMID:19948250; 2 more
- Axl: (TS28, knock-in reporter)
- B3galt1: (TS28, immunohistochemistry) PMID:12633872; (TS28, RNA in situ) PMID:12633872
- B3galt2 (UDP-Gal:betaGlcNAc beta 1,3-galactosyltransferase, polypeptide 2): (TS28, knock-in reporter)
- B3galt5: (TS28, knock-in reporter)
- B3gnt5: (TS28, RNA in situ) PMID:11384981
- B4galt2: (TS28, RNA in situ) PMID:11145975
- B4galt5: (TS28, RNA in situ) PMID:11145975
- Bace2: (TS28, RNA in situ) PMID:11032903
- Bcan: (TS28, immunohistochemistry) PMID:14550776
- Bcar1: (TS28, immunohistochemistry) PMID:16687575; (TS28, RNA in situ) PMID:16687575; 1 more
- Bcat1: (TS28, RNA in situ) PMID:17150414; (TS27, RNA in situ) PMID:17150414
- Bcl11a: (TS28, knock-in reporter) PMID:27453576; (TS28, RNA in situ) PMID:15465497
- Bcl11b: (TS28, RNA in situ) PMID:15465497
- Bcl2l1: (TS28, RNA in situ) PMID:7753802
- Bcl6: (TS28, RNA in situ) PMID:15618518
- Bhlhe22: (TS27, RNA in situ) PMID:12175497
- Bmal1: (TS28, RNA in situ) PMID:15618518
- Bmi1: (TS28, RNA in situ) PMID:16786585
- Bmp6: (TS28, immunohistochemistry) PMID:8421061
- Brpf1: (TS28, knock-in reporter) PMID:24646517; (TS27, knock-in reporter) PMID:24646517
- Bsg: (TS28, RNA in situ) PMID:9572580
- C030029H13Rik: (TS28, RNA in situ) PMID:16901643
- Ca10: (TS28, immunohistochemistry) PMID:12531530
- Ca11: (TS28, immunohistochemistry) PMID:12531530
- Ca8: (TS28, immunohistochemistry) PMID:12531530
- Ca9: (TS28, immunohistochemistry) PMID:15385577
- Cacna1a: (TS28, RNA in situ) PMID:37365500
- Cacna2d2: (TS28, RNA in situ) PMID:15331424
- Cacna2d3: (TS28, knock-in reporter)
- Cadm1: (TS26, RNA in situ) PMID:11711859; (TS27, RNA in situ) PMID:11711859
- Cadps: (TS28, immunohistochemistry) PMID:14715936; (TS28, immunohistochemistry) PMID:16506193
- Calb1: (TS28, RNA in situ) PMID:8161459; (TS28, RNA in situ) PMID:9220474; 69 more
- Calu: (TS28, immunohistochemistry) PMID:22178608
- Camk1: (TS26, RNA in situ) PMID:17056143; (TS27, RNA in situ) PMID:17056143; 1 more
- Camk1d: (TS26, RNA in situ) PMID:17056143; (TS28, RNA in situ) PMID:17056143
- Camk1g: (TS28, RNA in situ) PMID:17056143; (TS26, RNA in situ) PMID:17056143
- Camk2a: (TS28, immunohistochemistry) PMID:18413649
- Capn5 (calpain 5): (TS28, knock-in reporter)
- Capn7: (TS28, knock-in reporter)
- Casp12: (TS28, knock-in reporter)
- Cbs: (TS28, RNA in situ) PMID:12588964; (TS28, immunohistochemistry) PMID:12588964
- Ccm2: (TS28, RNA in situ) PMID:16455310
- Ccne1: (TS28, immunohistochemistry) PMID:20863901; (TS28, RNA in situ) PMID:20863901; 2 more
- Cd164: (TS28, RNA in situ) PMID:10491205
- Cd47: (TS28, immunohistochemistry) PMID:25288019
- Cd99l2: (TS28, RNA in situ) PMID:12706889
- Cdh12 (cadherin 12): (TS28, RNA in situ) PMID:20723620
- Cdh22: (TS28, RNA in situ) PMID:20723620
- Cdk14: (TS28, RNA in situ) PMID:9547506
- Cdk5: (TS28, immunohistochemistry) PMID:10407039; (TS28, immunohistochemistry) PMID:20863901; 1 more
- Cdkl5: (TS28, immunohistochemistry) PMID:18701457; (TS28, RNA in situ) PMID:15917271
- Cdnf: (TS28, immunohistochemistry) PMID:17611540
- Cds2: (TS28, RNA in situ) PMID:16023307
- Celsr2: (TS28, knock-in reporter)
- Cep164: (TS28, knock-in reporter) PMID:31990917
- Chd5: (TS28, immunohistochemistry) PMID:24120991
- Chmp1a: (TS28, knock-in reporter) PMID:30044992; (TS27, immunohistochemistry) PMID:30044992
- Chrdl1: (TS28, RNA in situ) PMID:11401399
- Chst3: (TS28, knock-in reporter)
- Ciao1 (cytosolic iron-sulfur protein assembly 1): (TS28, RNA in situ) PMID:15226823
- Cilk1: (TS28, immunohistochemistry) PMID:29539279
- Cited1: (TS27, RNA in situ) PMID:17047318; (TS28, RNA in situ) PMID:17047318
- Clic4: (TS28, RNA in situ) PMID:24886590
- Cln3: (TS28, immunohistochemistry) PMID:25303899
- Cln5: (TS26, immunohistochemistry) PMID:27508227; (TS28, immunohistochemistry) PMID:25303899; 2 more
- Cntn1: (TS27, immunohistochemistry) PMID:25820347; (TS26, immunohistochemistry) PMID:25820347; 1 more
- Cntn5: (TS28, immunohistochemistry) PMID:28346043; (TS28, RNA in situ) PMID:28346043
- Cntn6: (TS28, RNA in situ) PMID:10717476; (TS27, RNA in situ) PMID:10717476
- Cntnap5b: (TS28, RNA in situ) PMID:18949514
- Cops5: (TS28, RNA in situ) PMID:15183309
- Coro1c: (TS28, immunohistochemistry) PMID:15813925; (TS27, immunohistochemistry) PMID:15813925
- Coro7: (TS28, immunohistochemistry) PMID:15327992
- Cplx2: (TS28, immunohistochemistry) PMID:7635198
- Crbn: (TS28, immunohistochemistry) PMID:20131966
- Crhr1 (corticotropin releasing hormone receptor 1): (TS28, immunohistochemistry) PMID:21985339
- Crot: (TS28, RNA in situ) PMID:28335007
- Crybb2: (TS28, immunohistochemistry) PMID:18385073
- Cspg4: (TS28, immunohistochemistry) PMID:10366628
- Ctnnd2: (TS28, immunohistochemistry) PMID:9342840
- Cul5: (TS28, immunohistochemistry) PMID:30269386; (TS27, knock-in reporter) PMID:30269386; 1 more
- Cyfip1: (TS28, RNA in situ) PMID:9756361
- Cyp11a1: (TS26, immunohistochemistry) PMID:14576192
- Cyp46a1: (TS28, immunohistochemistry) PMID:18241055
- D130043K22Rik (RIKEN cDNA D130043K22 gene): (TS28, RNA in situ) PMID:16600991
- Daam1 (dishevelled associated activator of morphogenesis 1): (TS28, RNA in situ) PMID:15464228
- Dab2ip: (TS28, immunohistochemistry) PMID:19033661
- Dact2: (TS28, RNA in situ) PMID:16881060
- Dact3: (TS28, RNA in situ) PMID:16881060
- Dag1 (dystroglycan 1): (TS28, immunohistochemistry) PMID:15351499; (TS28, immunohistochemistry) PMID:23940011; 2 more
- Dclk1: (TS28, immunohistochemistry) PMID:11124993
- Dgkd: (TS28, RNA in situ) PMID:17357084
- Dip2a: (TS28, knock-in reporter) PMID:26605542
- Disc1: (TS28, immunohistochemistry) PMID:15381924
- Dkc1 (dyskeratosis congenita 1, dyskerin): (TS28, RNA in situ) PMID:10903840
- Dner: (TS28, immunohistochemistry) PMID:11950833
- Dpysl2: (TS28, immunohistochemistry) PMID:19652227
- Dscam: (TS28, RNA in situ) PMID:12051741; (TS28, RNA in situ) PMID:9426258
- Dscaml1: (TS28, RNA in situ) PMID:12051741; (TS28, RNA in situ) PMID:11453658
- Dst: (TS28, immunohistochemistry) PMID:9242412
- Dtx3l: (TS28, RNA in situ) PMID:18069692
- Dusp5: (TS28, RNA in situ) PMID:15226823
- Dyrk1a: (TS28, immunohistochemistry) PMID:9878567
- Ebf1: (TS28, RNA in situ) PMID:15618518
- Ebf2: (TS27, RNA in situ) PMID:20596079; (TS26, RNA in situ) PMID:20596079; 1 more
- Eea1: (TS28, immunohistochemistry) PMID:16943433
- Efhc1: (TS28, immunohistochemistry) PMID:20015616
- Elmo1: (TS27, RNA in situ) PMID:16443196; (TS28, RNA in situ) PMID:31521773
- Elmo2: (TS28, RNA in situ) PMID:31521773
- Elmo3: (TS28, RNA in situ) PMID:31521773
- Elmod1: (TS28, RNA in situ) PMID:22558334
- Emg1: (TS28, immunohistochemistry) PMID:25708872
- Eml4: (TS28, RNA in situ) PMID:17196341
- Epha4: (TS27, immunohistochemistry) PMID:14516691; (TS27, immunohistochemistry) PMID:10495276; 2 more
- Epha5: (TS27, knock-in reporter) PMID:19326470; (TS28, knock-in reporter) PMID:19326470; 2 more
- Epha7: (TS27, immunohistochemistry) PMID:10495276; (TS27, RNA in situ) PMID:8750872; 1 more
- Epm2a: (TS28, RNA in situ) PMID:11355878
- Erc2: (TS28, RT-PCR) PMID:30995482
- Ern1: (TS28, RNA in situ) PMID:11146108
- Esrra: (TS28, knock-in reporter)
- Esrrb: (TS28, RNA in situ) PMID:15618518
- Esrrg: (TS28, knock-in reporter)
- Etv4: (TS28, RNA in situ) PMID:19544582; (TS27, RNA in situ) PMID:19544582
- Etv5: (TS28, RNA in situ) PMID:19544582; (TS27, RNA in situ) PMID:19544582
- Ezr: (TS28, RNA in situ) PMID:23229862
- F2r: (TS28, RNA in situ) PMID:8291612
- Fabp7: (TS28, RNA in situ) PMID:8161459; (TS28, immunohistochemistry) PMID:8161459; 1 more
- Fam120a: (TS28, immunohistochemistry) PMID:18413649
- Fam124b: (TS28, immunohistochemistry) PMID:23285124
- Fam3c (FAM3 metabolism regulating signaling molecule C): (TS28, immunohistochemistry) PMID:27256505
- Farp2: (TS27, RNA in situ) PMID:12935915; (TS28, RNA in situ) PMID:12935915
- Fbxo25: (TS28, RNA in situ) PMID:16278047
- Fgf1: (TS27, RNA in situ) PMID:19544582; (TS28, RNA in situ) PMID:19544582
- Fgf10 (fibroblast growth factor 10): (TS28, RNA in situ) PMID:19544582
- Fgf11: (TS28, RNA in situ) PMID:8790420
- Fgf15: (TS27, RNA in situ) PMID:19544582; (TS27, RNA in situ) PMID:12915315; 2 more
- Fgf18: (TS28, RNA in situ) PMID:19544582
- Fgf2: (TS28, RNA in situ) PMID:19544582
- Fgf21: (TS28, RNA in situ) PMID:19544582
- Fgf22: (TS28, RNA in situ) PMID:19544582
- Fgf3: (TS28, RNA in situ) PMID:19544582; (TS27, RNA in situ) PMID:19544582
- Fgf4: (TS28, RNA in situ) PMID:19544582; (TS27, RNA in situ) PMID:19544582
- Fgf5 (fibroblast growth factor 5): (TS28, RNA in situ) PMID:19544582; (TS27, RNA in situ) PMID:19544582
- Fgf6: (TS27, RNA in situ) PMID:19544582; (TS28, RNA in situ) PMID:19544582
- Fgf7: (TS28, RNA in situ) PMID:19544582; (TS27, RNA in situ) PMID:19544582
- Fgf9: (TS27, RNA in situ) PMID:19544582; (TS28, RNA in situ) PMID:19544582
- Fgfr1: (TS28, RNA in situ) PMID:19544582; (TS27, RNA in situ) PMID:19544582
- Fgfr2: (TS27, RNA in situ) PMID:19544582; (TS28, RNA in situ) PMID:19544582
- Fgfr3: (TS28, RNA in situ) PMID:19544582
- Fgfrl1: (TS28, RNA in situ) PMID:19544582; (TS27, RNA in situ) PMID:19544582
- Fjx1: (TS27, RNA in situ) PMID:10072791
- Fkbp15: (TS28, RNA in situ) PMID:16756961
- Fktn: (TS28, immunohistochemistry) PMID:15351499; (TS28, RNA in situ) PMID:12408965; 1 more
- Flt3: (TS28, RNA in situ) PMID:7917833
- Fmn2: (TS28, RNA in situ) PMID:10781961; (TS28, RNA in situ) PMID:15053972
- Foxa1: (TS28, immunohistochemistry) PMID:15567715
- Foxp1: (TS27, RNA in situ) PMID:12711548
- Foxp2: (TS28, RNA in situ) PMID:15618518; (TS28, RNA in situ) PMID:12687690; 9 more
- Foxp4: (TS27, immunohistochemistry) PMID:20951773; (TS28, RNA in situ) PMID:15618518; 1 more
- Fras1: (TS28, RNA in situ) PMID:32333816
- Fzd1: (TS28, knock-in reporter)
- Fzd10: (TS28, knock-in reporter)
- Fzd8: (TS28, knock-in reporter)
- G2e3: (TS28, knock-in reporter) PMID:18511420
- Gaa: (TS28, RNA in situ) PMID:10233847
- Gabbr1: (TS28, knock-in reporter)
- Gabra4: (TS28, knock-in reporter)
- Gad1: (TS28, RNA in situ) PMID:25322942; (TS28, immunohistochemistry) PMID:31521773; 2 more
- Galnt17: (TS28, RNA in situ) PMID:7808217
- Gba1: (TS28, RNA in situ) PMID:11749048; (TS27, RNA in situ) PMID:11749048
- Gdf10: (TS28, RNA in situ) PMID:10767089
- Gdi1: (TS28, RNA in situ) PMID:7543319
- Gfap: (TS28, immunohistochemistry) PMID:33863781; (TS28, immunohistochemistry) PMID:31521773; 3 more
- Gfra4: (TS28, RNA in situ) PMID:10958791
- Gjc2: (TS28, RNA in situ) PMID:11160382
- Gm40264: (TS28, RNA in situ) PMID:28335007
- Gnai2: (TS28, immunohistochemistry) PMID:11685543; (TS27, immunohistochemistry) PMID:11685543
- Gnao1 (guanine nucleotide binding protein, alpha O): (TS27, immunohistochemistry) PMID:11685543; (TS28, immunohistochemistry) PMID:11685543
- Gnaq: (TS27, immunohistochemistry) PMID:11685543; (TS28, immunohistochemistry) PMID:11685543
- Gnaz: (TS27, immunohistochemistry) PMID:11685543; (TS28, immunohistochemistry) PMID:11685543
- Gng3: (TS28, immunohistochemistry) PMID:11685543; (TS27, immunohistochemistry) PMID:11685543
- Gpr12: (TS28, RNA in situ) PMID:12574419
- Gpr151: (TS28, knock-in reporter)
- Gpr155: (TS28, RNA in situ) PMID:20537985
- Gpr19: (TS28, knock-in reporter)
- Gpr85: (TS28, RNA in situ) PMID:15018813
- Grid2: (TS28, knock-in reporter) PMID:11243853
- Grik5: (TS28, knock-in reporter)
- Grin1: (TS27, RNA in situ) PMID:7518474; (TS28, RNA in situ) PMID:7518474
- Grin2b: (TS26, RNA in situ) PMID:7518474; (TS27, RNA in situ) PMID:7518474
- Grk5: (TS28, knock-in reporter)
- Grm1: (TS28, knock-in reporter)
- Grm3: (TS28, knock-in reporter)
- Grm7: (TS28, knock-in reporter)
- Grn: (TS28, immunohistochemistry) PMID:20737593
- Gsk3b: (TS28, knock-in reporter)
- Gtf2ird1: (TS28, knock-in reporter) PMID:17239664
- H13: (TS28, RNA in situ) PMID:12972007; (TS28, RNA in situ) PMID:16730383
- H2-M3: (TS28, RNA in situ) PMID:26040564
- H2-Q1: (TS28, RNA in situ) PMID:26040564
- H2-T22: (TS28, RNA in situ) PMID:26040564
- Hapln4: (TS28, RNA in situ) PMID:14550776; (TS28, immunohistochemistry) PMID:14550776
- Hdac2 (histone deacetylase 2): (TS28, RNA in situ) PMID:15618518; (TS28, immunohistochemistry) PMID:18651664
- Herc2: (TS28, immunohistochemistry) PMID:27528230
- Hes3: (TS28, RNA in situ) PMID:9152013
- Hgs: (TS28, RNA in situ) PMID:15226823
- Hip1r: (TS28, RNA in situ) PMID:24712472
- Hira: (TS28, immunohistochemistry) PMID:14614146
- Hmgb1: (TS28, immunohistochemistry) PMID:12609598
- Homer2: (TS28, RNA in situ) PMID:10493740; (TS28, immunohistochemistry) PMID:10493740
- Hs3st1: (TS28, RNA in situ) PMID:15944372; (TS27, RNA in situ) PMID:15944372
- Hs3st2: (TS27, RNA in situ) PMID:15944372; (TS28, RNA in situ) PMID:15944372
- Hs3st4: (TS27, RNA in situ) PMID:15944372; (TS28, RNA in situ) PMID:15944372
- Hs6st1: (TS28, RNA in situ) PMID:15944372
- Hs6st3: (TS27, RNA in situ) PMID:15944372
- Hspa5: (TS28, immunohistochemistry) PMID:16282978
- Hspb8: (TS28, RNA in situ) PMID:22213583
- Htr5a (5-hydroxytryptamine (serotonin) receptor 5A): (TS28, knock-in reporter)
- Ica1: (TS28, immunohistochemistry) PMID:18032668
- Id2 (inhibitor of DNA binding 2): (TS28, RNA in situ) PMID:15618518; (TS28, RNA in situ) PMID:8224536; 1 more
- Id3: (TS28, RNA in situ) PMID:15618518
- Igf1: (TS27, RNA in situ) PMID:20596079; (TS26, RNA in situ) PMID:20596079
- Iglon5 (IgLON family member 5): (TS28, RNA in situ) PMID:34599206; (TS27, RNA in situ) PMID:34599206
- Ihh: (TS28, knock-in reporter) PMID:35765931
- Ikzf2: (TS28, immunohistochemistry) PMID:31712124
- Il17b: (TS28, RNA in situ) PMID:11738356
- Il1rapl2: (TS28, RNA in situ) PMID:11587848
- Impact (impact, RWD domain protein): (TS28, RNA in situ) PMID:9256468
- Inpp5a (inositol polyphosphate-5-phosphatase A): (TS28, immunohistochemistry) PMID:26051944
- Inpp5e (inositol polyphosphate-5-phosphatase E): (TS28, immunohistochemistry) PMID:26051944
- Inpp5f: (TS28, RNA in situ) PMID:21424340
- Inpp5k: (TS28, immunohistochemistry) PMID:38559586
- Insm2: (TS28, immunohistochemistry) PMID:21343251
- Ippk: (TS28, knock-in reporter) PMID:15939868
- Ism1: (TS28, immunohistochemistry) PMID:24675886
- Itln1: (TS28, immunohistochemistry) PMID:15222482
- Itpk1: (TS28, knock-in reporter) PMID:19482943
- Jph3: (TS28, RNA in situ) PMID:14559359
- Jph4: (TS28, RNA in situ) PMID:14559359
- Kcnh2: (TS28, RNA in situ) PMID:14643686
- Kcnh6: (TS28, RNA in situ) PMID:14643686
- Kcnh7: (TS28, RNA in situ) PMID:14643686
- Kcnip1: (TS28, RNA in situ) PMID:16112838
- Kcnip4: (TS28, RNA in situ) PMID:16112838
- Kcnq2: (TS28, RNA in situ) PMID:9666519
- Kif3c: (TS28, RNA in situ) PMID:11331403
- Kirrel1: (TS28, immunohistochemistry) PMID:16874800
- Kitl: (TS28, RNA in situ) PMID:1811937; (TS28, RNA in situ) PMID:15226823
- Klf15: (TS28, RNA in situ) PMID:15618518
- Kndc1 (kinase non-catalytic C-lobe domain (KIND) containing 1): (TS28, RNA in situ) PMID:16099729
- Krit1: (TS28, RNA in situ) PMID:12204286; (TS28, RNA in situ) PMID:16455310
- Lats2 (large tumor suppressor 2): (TS28, knock-in reporter)
- Lepr: (TS28, RNA in situ) PMID:10854577; (TS27, RNA in situ) PMID:10854577; 1 more
- Lhx1: (TS27, immunohistochemistry) PMID:19544582; (TS26, immunohistochemistry) PMID:23669529; 1 more
- Lhx5: (TS28, RNA in situ) PMID:15618518; (TS26, immunohistochemistry) PMID:23669529
- Lingo1: (TS28, immunohistochemistry) PMID:18186492
- Llgl1: (TS28, immunohistochemistry) PMID:25050931
- Lmbr1l: (TS28, knock-in reporter)
- Lmo4: (TS28, RNA in situ) PMID:19111533; (TS28, immunohistochemistry) PMID:15805422
- Lpar2: (TS28, immunohistochemistry) PMID:30847983
- Lrrc14: (TS28, RNA in situ) PMID:19720120
- Lrrk2: (TS27, RNA in situ) PMID:20403420; (TS28, RNA in situ) PMID:20403420; 1 more
- Lrrtm4: (TS28, RNA in situ) PMID:12676565
- Lsamp: (TS27, RNA in situ) PMID:34599206; (TS28, RNA in situ) PMID:9221918; 2 more
- Ltb: (TS28, RNA in situ) PMID:7846035
- Lynx1 (Ly6/neurotoxin 1): (TS28, RNA in situ) PMID:16236524
- Lypd1: (TS28, RNA in situ) PMID:16236524
- Macf1: (TS28, RT-PCR) PMID:30995482
- Magi3: (TS28, immunohistochemistry) PMID:15652357
- Manf: (TS28, immunohistochemistry) PMID:18718866; (TS28, RNA in situ) PMID:18718866
- Map2: (TS28, immunohistochemistry) PMID:17961552
- Map2k4: (TS28, RNA in situ) PMID:10095085; (TS28, immunohistochemistry) PMID:10095085
- Mapk10 (mitogen-activated protein kinase 10): (TS28, immunohistochemistry) PMID:8717339
- Mapkapk2: (TS28, knock-in reporter)
- Matn4: (TS28, RNA in situ) PMID:11279097
- Mecp2: (TS28, immunohistochemistry) PMID:18701457; (TS28, RNA in situ) PMID:15917271; 1 more
- Mef2a: (TS28, immunohistochemistry) PMID:9013788
- Mef2c: (TS28, RNA in situ) PMID:15618518
- Mef2d: (TS28, RNA in situ) PMID:8614558
- Megf9 (multiple EGF-like-domains 9): (TS28, immunohistochemistry) PMID:16981854

Structure: cerebellum Purkinje cell layer
Identifier: EMAPA:35223
Parent terms: is a cerebellum layer
